prostate adenocarcinoma
Danio rerio, Alliance of Genome Resources disease annotations

A prostate carcinoma that derives from epithelial cells of glandular origin.

Identifier: DOID:2526
Synonyms: adenocarcinoma of prostate; prostatic adenocarcinoma
Parent terms: is a prostate carcinoma; is a adenocarcinoma
Evidence codes: IEA electronic annotation

Associated genes (48):
- rela (RELA proto-oncogene, NF-kB subunit a): marker via orthology, IEA based on RELA (Hsa)
- nfkbiaa (nuclear factor of kappa light polypeptide gene enhancer in B-cells inhibitor, alpha a): marker via orthology, IEA based on NFKBIA (Hsa)
- igf1rb (insulin like growth factor 1b receptor): implicated via orthology, IEA based on IGF1R (Hsa), Igf1r (Rno)
- mycb (MYC proto-oncogene, bHLH transcription factor b): implicated via orthology, IEA based on MYC (Hsa)
- pik3cb (phosphatidylinositol-4,5-bisphosphate 3-kinase, catalytic subunit beta): implicated via orthology, IEA based on PIK3CB (Hsa)
- cd9a (CD9 molecule a): implicated via orthology, IEA based on CD9 (Hsa)
- adipoqa (adiponectin, C1Q and collagen domain containing, a): implicated via orthology, IEA based on ADIPOQ (Hsa)
- igf1ra (insulin like growth factor 1a receptor): implicated via orthology, IEA based on IGF1R (Hsa), Igf1r (Rno)
- pdgfaa (platelet-derived growth factor alpha polypeptide a): marker via orthology, IEA based on PDGFA (Hsa)
- insra (insulin receptor a): implicated via orthology, IEA based on INSR (Hsa)
- insrb (insulin receptor b): implicated via orthology, IEA based on INSR (Hsa)
- raf1b (Raf-1 proto-oncogene, serine/threonine kinase b): implicated via orthology, IEA based on RAF1 (Hsa)
- fgf2 (fibroblast growth factor 2): implicated via orthology, IEA based on FGF2 (Hsa)
- clu (clusterin): marker via orthology, IEA based on Clu (Rno)
- akt3a (AKT serine/threonine kinase 3a): implicated via orthology, IEA based on AKT3 (Hsa)
- ilk (integrin linked kinase): marker via orthology, IEA based on ILK (Hsa)
- grb2a (growth factor receptor bound protein 2a): implicated via orthology, IEA based on GRB2 (Hsa)
- ccnb1 (cyclin B1): marker via orthology, IEA based on CCNB1 (Hsa)
- mapk1 (mitogen-activated protein kinase 1): implicated via orthology, IEA based on MAPK1 (Hsa)
- nfkbiab (nuclear factor of kappa light polypeptide gene enhancer in B-cells inhibitor, alpha b): marker via orthology, IEA based on NFKBIA (Hsa)
- adipoqb (adiponectin, C1Q and collagen domain containing, b): implicated via orthology, IEA based on ADIPOQ (Hsa)
- akt2 (AKT serine/threonine kinase 2): implicated via orthology, IEA based on AKT2 (Hsa)
- ikbkb (inhibitor of nuclear factor kappa B kinase subunit beta): implicated via orthology, IEA based on IKBKB (Hsa)
- stat1b (signal transducer and activator of transcription 1b): implicated via orthology, IEA based on STAT1 (Hsa)
- cd9b (CD9 molecule b): implicated via orthology, IEA based on CD9 (Hsa)
- akt1 (AKT serine/threonine kinase 1): implicated via orthology, IEA based on AKT1 (Hsa)
- stat1a (signal transducer and activator of transcription 1a): implicated via orthology, IEA based on STAT1 (Hsa)
- camk2n2a (calcium/calmodulin dependent protein kinase II inhibitor 2a): implicated via orthology, IEA based on CAMK2N1 (Hsa)
- ncoa2 (nuclear receptor coactivator 2): implicated via orthology, IEA based on NCOA2 (Hsa)
- pam (peptidylglycine alpha-amidating monooxygenase): marker via orthology, IEA based on PAM (Hsa)
- creb3l4 (cAMP responsive element binding protein 3 like 4): marker via orthology, IEA based on CREB3L4 (Hsa)
- akt3b (AKT serine/threonine kinase 3b): implicated via orthology, IEA based on AKT3 (Hsa)
- kdr (kinase insert domain receptor (a type III receptor tyrosine kinase)): marker via orthology, IEA based on KDR (Hsa), Kdr (Rno)
- braf (B-Raf proto-oncogene, serine/threonine kinase): implicated via orthology, IEA based on BRAF (Hsa)
- pdgfra (platelet-derived growth factor receptor, alpha polypeptide): marker via orthology, IEA based on PDGFRA (Hsa)
- camk2n1b (calcium/calmodulin dependent protein kinase II inhibitor 1b): implicated via orthology, IEA based on CAMK2N1 (Hsa)
- myca (MYC proto-oncogene, bHLH transcription factor a): implicated via orthology, IEA based on MYC (Hsa)
- pdgfab (platelet-derived growth factor alpha polypeptide b): marker via orthology, IEA based on PDGFA (Hsa)
- prkcq (protein kinase C, theta): marker via orthology, IEA based on Prkcq (Rno)
- adipor1a (adiponectin receptor 1a): implicated via orthology, IEA based on ADIPOR1 (Hsa)
- raf1a (Raf-1 proto-oncogene, serine/threonine kinase a): implicated via orthology, IEA based on RAF1 (Hsa)
- bin1b (bridging integrator 1b): implicated via orthology, IEA based on BIN1 (Hsa)
- adipor1b (adiponectin receptor 1b): implicated via orthology, IEA based on ADIPOR1 (Hsa)
- grb2b (growth factor receptor bound protein 2b): implicated via orthology, IEA based on GRB2 (Hsa)
- ar (androgen receptor): implicated via orthology, IEA based on AR (Hsa), Ar (Rno)
- map2k1 (mitogen-activated protein kinase kinase 1): implicated via orthology, IEA based on Map2k1 (Rno)
- jun (Jun proto-oncogene, AP-1 transcription factor subunit): marker via orthology, IEA based on JUN (Hsa)
- camk2n1a (calcium/calmodulin dependent protein kinase II inhibitor 1a): implicated via orthology, IEA based on CAMK2N1 (Hsa)
